Cell type: Conventional dendritic cell precursor, Bone marrow
Species: Mus musculus
Database: CellMarker 2.0
Papers: Plasmacytoid dendritic cells develop from Ly6D + lymphoid progenitors distinct from the myeloid lineage. Nature immunology 2019 (PMID 31213723)
Tissue: Bone marrow
Condition: normal

Marker genes (2):
- Ccr2 (C-C motif chemokine receptor 2): experiment (PMID 31213723)
- Ly6c1 (lymphocyte antigen 6 family member C1): reported as Ly6c; experiment (PMID 31213723)
